Organism: Homo sapiens
Source: miEAA, NPInter mature

microRNAs (54):
hsa-miR-103a-2-5p hsa-miR-130a-3p hsa-miR-130b-3p hsa-miR-135b-5p hsa-miR-142-3p hsa-miR-155-3p hsa-miR-15b-5p hsa-miR-16-1-3p hsa-miR-18a-3p hsa-miR-18b-5p hsa-miR-195-3p hsa-miR-196b-3p hsa-miR-199a-5p hsa-miR-199b-5p hsa-miR-19b-1-5p hsa-miR-200b-5p hsa-miR-200c-3p hsa-miR-22-3p hsa-miR-27b-3p hsa-miR-28-3p hsa-miR-296-3p hsa-miR-299-3p hsa-miR-300 hsa-miR-301a-3p hsa-miR-3139
hsa-miR-320b hsa-miR-320c hsa-miR-320d hsa-miR-323a-3p hsa-miR-328-3p hsa-miR-335-3p hsa-miR-340-5p hsa-miR-376c-3p hsa-miR-381-3p hsa-miR-382-5p hsa-miR-409-5p hsa-miR-410-3p hsa-miR-424-5p hsa-miR-429 hsa-miR-433-3p hsa-miR-4429 hsa-miR-4458 hsa-miR-452-3p hsa-miR-454-3p hsa-miR-455-3p hsa-miR-4676-3p hsa-miR-491-3p hsa-miR-497-3p hsa-miR-503-3p hsa-miR-5590-3p
hsa-miR-670-5p hsa-miR-6835-3p hsa-miR-708-3p hsa-miR-892c-3p

microRNA set: NONHSAG054675
